Organism: Homo sapiens
Source: Human Phenotype Ontology gene annotations

Genes with this phenotype in their diseases (6):
- DMRT2 (doublesex and mab-3 related transcription factor 2): spondylocostal dysostosis 7 (OMIM:621523, 1/1)
- KIF22 (kinesin family member 22): spondyloepimetaphyseal dysplasia with multiple dislocations (OMIM:603546)
- ARSK (arylsulfatase family member K): mucopolysaccharidosis, type 10 (OMIM:619698, 4/4)
- GNPNAT1 (glucosamine-phosphate N-acetyltransferase 1): rhizomelic dysplasia, Ain-Naz type (OMIM:619598, 1/1)
- ZBTB20 (zinc finger and BTB domain containing 20): Primrose syndrome (OMIM:259050); Intellectual disability-cataracts-calcified pinnae-myopathy syndrome (ORPHA:3042, very frequent)
- NANS (N-acetylneuraminate synthase): spondyloepimetaphyseal dysplasia, Genevieve type (OMIM:610442)

Phenotype: Posterior scalloping of vertebral bodies
An excessive concavity of the posterior surface of one or more vertebral bodies.
Identifier: HP:0005121
Synonyms: Posterior vertebral body scalloping
Parent terms: is a Biconcave vertebral bodies
